GO term: methylthiotransferase activity
Species: Homo sapiens
Database: Gene Ontology annotations
Description: Catalysis of the addition of a methylthioether group (-SCH3) to a nucleic acid or protein acceptor.
Identifier: GO:0035596
Synonyms: MTTase
Parent terms: is a alkylthioltransferase activity
Child terms with annotated genes: tRNA-2-methylthio-N(6)-dimethylallyladenosine(37) synthase activity (1); tRNA (N(6)-L-threonylcarbamoyladenosine(37)-C(2))-methylthiotransferase activity (1)
Aspect: molecular function
Evidence codes: IEA electronic annotation

Genes annotated directly (2):
- CDK5RAP1 (CDK5RAP1 mitochondrial tRNA methylthiotransferase): enables, IEA
- CDKAL1 (CDKAL1 threonylcarbamoyladenosine tRNA methylthiotransferase): enables, IEA
